Organism: Macaca mulatta
Source: Gene Ontology annotations
Aspect: cellular component
Evidence codes: IBA biological aspect of ancestor; IEA electronic annotation

Genes annotated directly (3):
- HM13 (histocompatibility minor 13): located in, IEA | is active in, IBA
- LOC106994601: is active in, IBA | located in, IEA
- SPPL2C (signal peptide peptidase like 2C): is active in, IBA | located in, IEA

Genes annotated directly: located in, IEA (30):
- A0A5F8A6E2
- A0A5F8AGU7
- H9H2Y6
- LOC100426197 (class I histocompatibility antigen, Gogo-B*0101 alpha chain)
- LOC106995452 (saoe class I histocompatibility antigen, A alpha chain-like)
- LOC106996081 (patr class I histocompatibility antigen, A-126 alpha chain-like)
- LOC106996676 (HLA class I histocompatibility antigen, B-46 alpha chain-like)
- LOC694372 (class I histocompatibility antigen, Gogo-B*0103 alpha chain-like)
- LOC714964 (HLA class I histocompatibility antigen, B-67 alpha chain-like)
- LOC715737 (HLA class I histocompatibility antigen, A-11 alpha chain)
- LOC719702 (HLA class I histocompatibility antigen, B-46 alpha chain-like)
- LOC720132
- LOC720309 (class I histocompatibility antigen, Gogo-B*0101 alpha chain-like)
- LOC720351 (HLA class I histocompatibility antigen, B-27 alpha chain-like)
- LOC721575 (HLA class I histocompatibility antigen, B-39 alpha chain)
- LOC722711 (popy class I histocompatibility antigen, alpha chain E)
- LOC723473 (patr class I histocompatibility antigen, B-1 alpha chain-like)
- MAMU-A (major histocompatibility complex, class I, A)
- MAMU-A3 (major histocompatibility complex, class I, A)
- MAMU-AG (major histocompatibility complex, class I, AG)
- MAMU-B (MHC class I antigen)
- MAMU-B18 (major histocompatibility complex, class I, B)
- MAMU-E (major histocompatibility complex, class I, E)
- MAMU-F (major histocompatibility complex, class I, F)
- MAMU-I (major histocompatibility complex, class I, I)
- PKD2 (polycystin 2, transient receptor potential cation channel)
- SPPL2A (signal peptide peptidase like 2A)
- SPPL2B (signal peptide peptidase like 2B)
- SPPL3 (signal peptide peptidase like 3)
- TRPM7 (transient receptor potential cation channel subfamily M member 7)

GO term: lumenal side of endoplasmic reticulum membrane
The leaflet of the endoplasmic reticulum membrane that faces the lumen, including any protein embedded in, attached to, or peripherally associated with it.
Identifier: GO:0098553
Parent terms: is a lumenal side of membrane; part of endoplasmic reticulum membrane
